Organism: Homo sapiens
Source: DSigDB
Evidence: Therapeutic Target Database

Inhibitor (4):
ADRA1A, ADRA1B, ADRA1D, CACNA1C

Compound: Corynantheine
